Organism: Mus musculus
Source: miEAA, GO Annotations indirect mature

microRNAs (16):
mmu-miR-1187, mmu-miR-1198-5p, mmu-miR-207, mmu-miR-3094-5p, mmu-miR-3108-5p, mmu-miR-425-5p, mmu-miR-466a-5p, mmu-miR-466d-5p, mmu-miR-466e-5p, mmu-miR-466i-5p, mmu-miR-466k, mmu-miR-466l-5p, mmu-miR-466p-5p, mmu-miR-489-3p, mmu-miR-511-3p, mmu-miR-692

microRNA set: iron ion import across plasma membrane (GO:0098711)
